STK38 (serine/threonine kinase 38)
Homo sapiens, KEA3, ARCHS4.coexp library

Content: genes co-expressed with the kinase across public RNA-seq samples

Co-expressed genes (300):
ITK, ALOX5, MLLT6, SH3BP1, GRK6, PARVG, GIMAP7, CSF2RB, SIGIRR, TNFRSF14, TRAV38-2DV8, SAMHD1, TMC8, TBC1D10C, RNF166, NFAM1, ZDHHC18, PIK3CD, APOL3, ARHGAP9, ZNF564, CORO1A, DOCK8, CYTH1, CYTH4,
NCF1C, SBNO2, TCIRG1, AKNA, GIMAP8, GIMAP1-GIMAP5, HLA-C, NIBAN1, FPR1, FGR, TAP2, ETS1, PRF1, IL16, CSK, TAP1, CXCR1, DENND2D, GIMAP6, BTN3A1, CARD11, IL10RA, RIN3, P2RY8, GIMAP4,
SHISA5, CD3E, P2RY13, SORL1, FGD3, LCP1, RPS6KA1, STK4, SELPLG, ARHGAP4, EFHD2, ELF4, HLA-A, FGL2, SMAP2, HCG27, ATG16L2, SELL, ACAP1, CYTIP, LIMD2, SLFN5, FLOT2, IKZF1, DENND1C,
SEMA4D, CASP8, GCA, STAT5B, TGFB1, MSL1, THEMIS2, YPEL3, PPP1R18, ITGAL, MFNG, GIMAP5, SUN2, GMIP, RASA3, IL6R, LYN, TAF13P2, FCMR, PBX2, GIMAP2, ABCA7, LRRC25, NCF4, MXD1,
ARHGAP27, CCDC69, UNC13D, FPR2, SSH2, LBH, EPB41, CPPED1, LAPTM5, KLF13, SIPA1, SMCHD1, IL7R, ITGB2, CFP, CCND3, PCMTD1P3, LCP2, ICAM3, CCDC88C, JADE2, HCLS1, TMEM204, TRANK1, RASGRP4,
MVP, HLA-B, CLEC2D, PSD4, LSP1, CD247, NECAP1P2, NCF1, LILRB2, ABTB1, LILRA6, SASH3, NLRC4, INPP5D, LEF1, CTSS, SPI1, STAT6, STXBP2, WAS, MAP3K3, PROK2, IFITM2, FAM78A, ARHGAP25,
S1PR4, IRF2, LILRA1, JAML, MPEG1, CYBA, MYO1F, GVINP1, ARHGEF18, RASSF2, TNFRSF10C, CD5, ADGRE3, IQGAP1, GRK2, NCF2, ESYT1, TXNIP, FCGR3B, AOAH, FCN1, GPSM3, LRP10, RARA, B2M,
TLE5, ADCY7, RBL2, ATM, RGS14, MNDA, NADK, MYO1G, LRCH4, FYB1, WIPF1, CD53, DYNLL1P4, RAC2, PBXIP1, HSD17B11, MAPK13, ATP2A3, IRF1, LFNG, RASSF5, ARHGAP45, PTPRCAP, CD37, GIMAP1,
VNN2, TAGLN2, NLRC5, EMB, ADAM8, NLRP1, SLC12A9, RAB43, APOBR, MBNL1, CDC42SE1, PTPRC, SIGLEC5, NOP53, TPT1, NCF1B, FMNL1, PSTPIP1, TMEM63A, ARAP1, PXN, MSN, APBB1IP, VASP, EVI2B,
FUT7, GZMM, CCR2, ARHGAP30, FLI1, SIRPB2, DPEP2, GBP2, RNF149, DOCK2, BTN3A3, PLCB2, ADGRE5, SECTM1, LILRB3, PTPN6, IL17RA, EVL, XPO6, RCSD1, ZBTB7B, MOB3A, ARHGEF1, CTDSP1, TLR8,
CD7, PTPRJ, R3HDM4, SLC44A2, NLRC3, NBEAL2, DOK3, ARRB2, TLN1, PACS1, HCK, SAP25, FRAT1, ANKZF1, DOCK11, TNFRSF1B, TMC6, EHBP1L1, CSF3R, FRAT2, GLT1D1, TMEM154, KLF2, LITAF, SHKBP1,
RIPOR2, CXCR2, ZAP70, GNAI2, TRAF3IP3, MMP25, STK10, HLA-E, ITM2B, MCL1, CD28, CNN2, CEACAM3, SIRPB1, RASAL3, CCDC88B, ISY1-RAB43, PREX1, ZNF184, RASGRP2, FAM157A, IL4R, RASSF3, TCF7, ADGRG3
